PRICKLE2 (Homo sapiens): relations recorded in MSigDB transcription factor motif sets

PRICKLE2 has its expression controlled by ATF3; CREB1; ETS2; FOXC1; FOXD3; FOXF2; IRF1; LEF1; ONECUT1; PBX1; PITX2; POU2F1; POU3F2; POU6F1; REPIN1; TEF.